propionyl-CoA C2-trimethyltridecanoyltransferase activity
Bos taurus, Gene Ontology annotations

Catalysis of the reaction: 4,8,12-trimethyltridecanoyl-CoA + propanoyl-CoA = 3-oxopristanoyl-CoA + CoA.

Identifier: GO:0050632
Synonyms: propionyl-CoA C(2)-trimethyltridecanoyltransferase activity
Parent terms: is a acyltransferase activity, transferring groups other than amino-acyl groups
Aspect: molecular function
Evidence codes: IEA electronic annotation; ISS sequence or structural similarity

Genes annotated directly (1):
- SCP2 (sterol carrier protein 2): enables, ISS; IEA
